Organism: Homo sapiens
Source: DSigDB
Evidence: text mining of abstracts

Genes named with it (3):
- HTR4 (5-hydroxytryptamine receptor 4): PMID 23603557, 23603557, 23776692, 23776692, 22568121, 21420906
- NNT (nicotinamide nucleotide transhydrogenase): PMID 20238348, 21249678, 20091599, 23055416, 21069690
- PRL (prolactin): PMID 22411694, 22250612, 23983946, 20838213, 22472310, 22059694

Compound: amisulpride
